Organism: Mus musculus
Source: Alliance of Genome Resources curated wild-type expression
Aspect: anatomical structure

Genes expressed here (17):
- Cdkn1b (cyclin dependent kinase inhibitor 1B): (TS28, immunohistochemistry) PMID:25288019
- Aldoc (aldolase C, fructose-bisphosphate): (TS28, immunohistochemistry) PMID:23780826
- Acp2 (acid phosphatase 2, lysosomal): (TS28, immunohistochemistry) PMID:23780826
- Pcdh10 (protocadherin 10): (TS28, knock-in reporter) PMID:28542916
- Efnb1 (ephrin B1): (TS27, immunohistochemistry) PMID:10495276
- Calb1 (calbindin 1): (TS28, immunohistochemistry) PMID:38251865
- Plcb4 (phospholipase C, beta 4): (TS27, immunohistochemistry) PMID:17436294; (TS28, immunohistochemistry) PMID:17436294
- Etv5 (ets variant 5): (TS27, RNA in situ) PMID:19544582; (TS28, RNA in situ) PMID:19544582
- Fgf6 (fibroblast growth factor 6): (TS27, RNA in situ) PMID:19544582; (TS28, RNA in situ) PMID:19544582
- Nrgn (neurogranin): (TS28, immunohistochemistry) PMID:17436294
- Foxp2 (forkhead box P2): (TS28, immunohistochemistry) PMID:38251865; (TS28, immunohistochemistry) PMID:21935935; 1 more
- Efnb2 (ephrin B2): (TS27, immunohistochemistry) PMID:10495276
- Cntn1 (contactin 1): (TS27, immunohistochemistry) PMID:25820347
- Fgf7 (fibroblast growth factor 7): (TS28, RNA in situ) PMID:19544582
- Efnb3 (ephrin B3): (TS27, immunohistochemistry) PMID:10495276
- Fgf5 (fibroblast growth factor 5): (TS27, RNA in situ) PMID:19544582
- Etv4 (ets variant 4): (TS28, RNA in situ) PMID:19544582; (TS27, RNA in situ) PMID:19544582

Structure: cerebellum vermis lobule VIII
Identifier: EMAPA:35233
Parent terms: is a cerebellum vermis lobule
